# Baraitser-Winter cerebrofrontofacial syndrome ORPHA:2995

Organism: Homo sapiens
Source: Enrichr library Orphanet Augmented 2021
Set type: genes associated with a disease
Resource: http://www.orphadata.org/

Genes (100):
ACD, ACLY, ACTB, ACTG1, ADISSP, ADRM1, ALDOA, ALYREF, AP2M1, ARHGDIA, ASF1B, BAX, CAP1, CAPZB, CFL1, CHMP1A, CHTF8, CLIC1, CNN2, COTL1, CPNE1, DDOST, DDX39A, DDX41, DPP3,
EEF1A1, EFTUD2, EIF5A, ENO1, FARSA, FLNA, G6PD, GAPDH, GATAD2A, GET3, GNB2, H2AX, HMGA1, IMPDH1, JPT1, KCTD5, KHDRBS1, LASP1, LMNB2, LYPLA2, MAPRE1, MYH9, NCAPD2, NDOR1, NOC4L,
NONO, NRM, NUP62, PAFAH1B3, PFN1, PGAM1, PGD, PKM, POLD1, PPM1G, PPP1CA, PPP4C, PRELID1, PSME3, PTBP1, PUF60, RAB35, RAVER1, RBM42, RCC2, REEP4, RIC8A, RNF26, RPL8, RPS2,
RPUSD1, SAE1, SEPTIN9, SF3A2, SF3B4, SHKBP1, SLC52A2, SLC75A1, SNAPC2, SNRPA, SNRPB, SRSF9, SZRD1, TACC3, TAF6, THOC6, TKT, TRAPPC1, TRIM28, TUBA1B, TUBB, UBA1, UNC45A, WDR1, ZYX
